Relations of Homo sapiens CYP39A1 in curated interaction databases, through Pathway Commons

CYP39A1 interacts with GLUL (IntAct/BioGRID) [PMID 21988832]; HERC3 (IntAct/BioGRID) [PMID 28514442, 33961781]; ORM2 (IntAct/BioGRID) [PMID 21988832]; SERINC1 (IntAct/BioGRID) [PMID 21988832]; SMYD3 (IntAct/BioGRID) [PMID 21988832].